# Uncharacterized-15 iModulon

Organism: Pseudomonas aeruginosa PAO1
Source: iModulonDB, dataset precise364
Method: independent component analysis of an RNA expression compendium
Expression variance explained: 0.26%

Member genes:
- PA0507: acyl-CoA dehydrogenase [Lipid transport and metabolism]
- PA0839: transcriptional regulator [Transcription]
- PA0840: oxidoreductase [Energy production and conversion]
- PA1648: oxidoreductase [Function unknown]
- PA1828: short-chain dehydrogenase [Lipid transport and metabolism]
- PA2550: acyl-CoA dehydrogenase [Lipid transport and metabolism]
- PA3277: short-chain dehydrogenase [Lipid transport and metabolism]
- PA3420: transcriptional regulator [Transcription]
- PA3427: short-chain dehydrogenase [Lipid transport and metabolism]
- PA3454: acyl-CoA thiolase [Lipid transport and metabolism]
- PA3534: oxidoreductase [Energy production and conversion]
- PA4654: major facilitator superfamily transporter [Carbohydrate transport and metabolism]
- PA5020: acyl-CoA dehydrogenase [Lipid transport and metabolism]
- PA5530: MFS dicarboxylate transporter [Amino acid transport and metabolism]

Category: Uncharacterized
